# PMC12103066-FEBS-292-2688-s001.pdf-36-ZNF107_ZNF107

Organism: Homo sapiens
Source: Harmonizome dataset Rummagene Transcription Factor Associations 2026
Set type: transcription factor
Association: gene-transcription factor associations from automated text-mining of biomedical literature
Measurement: association by text-mining

Genes (31):
AGPAT4, ARHGAP17, ARL2, ATXN3, ATXN7L3B, CAPRIN2, CLSTN3, CREB3L1, DCUN1D1, DNM1, EEF1AKMT2, EXOSC6, FAM222B, HSPE1, MAMLD1, MT-CO3, MYBL2, NFYA, PDE4A, PIMREG, RAB29, RCAN1, SLC11A2, SLC2A3, SORD,
TGIF2, WDR76, ZBTB45, ZNF367, ZNF438, ZNF566

Study: PMC12103066
